# MP:0004411 decreased endocochlear potential

Organism: Mus musculus
Source: Enrichr library MGI Mammalian Phenotype 2017
Set type: genes associated with a phenotype

Genes (12):
- Slc4a11 (solute carrier family 4, sodium bicarbonate transporter-like, member 11)
- Scarb2 (scavenger receptor class B, member 2)
- Fbxo11 (F-box protein 11)
- Slc26a4 (solute carrier family 26, member 4)
- Pou1f1 (POU domain, class 1, transcription factor 1)
- Fgfr1 (fibroblast growth factor receptor 1)
- Tyrp1 (tyrosinase-related protein 1)
- Usp53 (ubiquitin specific peptidase 53)
- Gjb6 (gap junction protein, beta 6)
- Slc12a6 (solute carrier family 12, member 6)
- Grid1 (glutamate receptor, ionotropic, delta 1)
- Pou3f4 (POU domain, class 3, transcription factor 4)
